# neonatal respiratory failure

Organism: Homo sapiens
Source: Rat Genome Database disease ontology annotations
Evidence codes: IAGP association of genotype and phenotype

A respiratory failure that is characterized by inadequate gas exchange by the respiratory system in neonates.

Genes annotated directly (1):
- ABCA3 (ATP binding cassette subfamily A member 3): IAGP PMID:22337229

Further genes annotated to more specific terms (3):
GLS, TNNC2, RALGAPA1

Identifier: DOID:11161
Synonyms: respiratory failure of newborn
Parent terms: is a respiratory failure
Child terms with annotated genes: congenital myopathy 15 (1); developmental and epileptic encephalopathy 71 (1); NEURODEVELOPMENTAL DISORDER WITH HYPOTONIA, NEONATAL RESPIRATORY INSUFFICIENCY, AND THERMODYSREGULATION (1)
